increased liver cholesterol level
Mus musculus, Mouse Genome Informatics, Mammalian Phenotype annotations of single-gene genotypes

greater than normal amount in the liver of the principal sterol of vertebrates and the precursor of many steroids, including bile acids and steroid hormones; it is a component of the plasma membrane lipid bilayer and of plasma lipoproteins and can be found in all animal tissues

Identifier: MP:0010027
Synonyms: increased hepatic cholesterol level
Parent terms: is a increased cholesterol level; is a abnormal liver cholesterol level

Genes whose perturbation gives this phenotype (36):
- Ces2a (carboxylesterase 2A): Ces2a<tm1(KOMP)Vlcg>/Ces2a<tm1(KOMP)Vlcg> PMID:37059417
- Epm2a (epilepsy, progressive myoclonic epilepsy, type 2 gene alpha): Epm2a<tm1Kzy>/Epm2a<tm1Kzy> PMID:21493628
- Dbi (diazepam binding inhibitor): Dbi<tm1Smdp>/Dbi<tm1Smdp> PMID:21106527; Dbi<tm1Smdp>/Dbi<tm1Smdp> PMID:24316079
- Lipa (lipase A, lysosomal acid type): Lipa<tm1Hodu>/Lipa<tm1Hodu> PMID:9700186
- Gramd1c (GRAM domain containing 1C): Gramd1c<tm1a(KOMP)Wtsi>/Gramd1c<tm1a(KOMP)Wtsi> PMID:38694206
- Lexis1 (lipid responsive LXR-induced inhibitor of cholesterol synthesis 1): Lexis1<tm1.1Pton>/Lexis1<tm1.1Pton> PMID:27251289
- Acot12 (acyl-CoA thioesterase 12): Acot12<em1Holi>/Acot12<em1Holi> PMID:37150501
- Nr1h3 (nuclear receptor subfamily 1, group H, member 3): Nr1h3<tm1.1Gstr>/Nr1h3<tm1.1Gstr> PMID:11238557; Nr1h3<tm1Djm>/Nr1h3<tm1Djm> PMID:27480224
- Pex1 (peroxisomal biogenesis factor 1): Pex1<tm1.1Hrw>/Pex1<tm1.1Hrw> PMID:31207289
- Gpat3 (glycerol-3-phosphate acyltransferase 3): Gpat3<tm1Reg>/Gpat3<tm1Reg> PMID:24714397
- Cyp2c70 (cytochrome P450, family 2, subfamily c, polypeptide 70): Cyp2c70<em1Utr>/Cyp2c70<em1Utr> PMID:31645370
- Stard3 (StAR related lipid transfer domain containing 3): Stard3<tm1Jfs>/Stard3<tm1Jfs> PMID:14963026
- Nr1h4 (nuclear receptor subfamily 1, group H, member 4): Nr1h4<tm1Gonz>/Nr1h4<tm1Gonz> PMID:11030617
- Rgn (regucalcin): Rgn<tm1Aish>/Y PMID:14975739
- Ldlr (low density lipoprotein receptor): Ldlr<tm1Her>/Ldlr<tm1Her> PMID:21690266; Ldlr<tm1Her>/Ldlr<tm1Her> PMID:11445560; Ldlr<tm1Her>/Ldlr<tm1Her> PMID:12937162
- Serac1 (serine active site containing 1): Serac1<em1Bcgen>/Serac1<em1Bcgen> PMID:35235340
- Mttp (microsomal triglyceride transfer protein): Mttp<tm1Sgy>/Mttp<+> PMID:9671739
- Ralgapa1 (Ral GTPase activating protein, alpha subunit 1): Ralgapa1<tm1.1Schen>/Ralgapa1<tm1.1Schen> PMID:30989113
- Lrp6 (low density lipoprotein receptor-related protein 6): Lrp6<tm1Arma>/Lrp6<tm1Arma> PMID:24506864
- Wdfy2 (WD repeat and FYVE domain containing 2): Wdfy2<tm1.1Wgz>/Wdfy2<tm1.1Wgz> PMID:32641353
- 3930402G23Rik (RIKEN cDNA 3930402G23 gene): 3930402G23Rik<em1.1Gonz>/3930402G23Rik<em1.1Gonz> PMID:35917881
- Srebf1 (sterol regulatory element binding transcription factor 1): Srebf1<tm1Mbr>/Srebf1<tm1Mbr> PMID:11782483; Srebf1<tm1Jdh>/Srebf1<tm1Jdh> PMID:9329978; Srebf1<tm2Jdh>/Srebf1<tm2Jdh> PMID:9329978
- Sik3 (SIK family kinase 3): Sik3<tm1Htake>/Sik3<tm1Htake> PMID:22662228
- Pon3 (paraoxonase 3): Pon3<tm1Dmsh>/Pon3<tm1Dmsh> PMID:25477283
- Osmr (oncostatin M receptor): Osmr<tm1Mtan>/Osmr<tm1Mtan> PMID:24695736
- Npc2 (NPC intracellular cholesterol transporter 2): Npc2<tm1Plob>/Npc2<tm1Plob> PMID:15071184
- Mir122 (microRNA 122): Mir122<tm1.1Apts>/Mir122<tm1.1Apts> PMID:22820290
- Npc1 (NPC intracellular cholesterol transporter 1): Npc1<m1N>/Npc1<m1N> PMID:18160655; Npc1<nmf164>/Npc1<nmf164> PMID:22048958; Npc1<m1N>/Npc1<m1N> PMID:15071184; 7 more
- Sar1b (secretion associated Ras related GTPase 1B): Sar1b<em2Emle>/Sar1b<+> PMID:33964306
- Ces1g (carboxylesterase 1G): Ces1g<tm1Reli>/Ces1g<tm1Reli> PMID:22806626
- Abcg1 (ATP binding cassette subfamily G member 1): Abcg1<tm1Dgen>/Abcg1<tm1Dgen> PMID:16054053
- Lep (leptin): Lep<ob>/Lep<ob> PMID:11445560
- Fhip2b (FHF complex subunit HOOK interacting protein 2B): Fhip2b<em1Wwan>/Fhip2b<em1Wwan> PMID:32289885
- 2010003K11Rik (RIKEN cDNA 2010003K11 gene): 2010003K11Rik<em1Cya>/2010003K11Rik<em1Cya> PMID:35093589
- Apof (apolipoprotein F): Apof<tm1(KOMP)Vlcg>/Apof<tm1(KOMP)Vlcg> PMID:22363685
- Sirt3 (sirtuin 3): Sirt3<tm1.1Fwa>/Sirt3<tm1.1Fwa> PMID:21856199
